Organism: Homo sapiens
Source: Harmonizome dataset ChEA Transcription Factor Targets
Set type: transcription factor
Association: target gene-transcription factor associations from low-throughput or high-throughput transcription factor functional studies
Measurement: association by data aggregation

Genes (1523):
PSMD1, ZNF582, NR5A2, RPS26, ACP2, MRPL44, RPS12, RAP2A, USP48, TNFAIP1, GTPBP3, KDM5A, H1-3, FOXP4, PTGES2, GHDC, CREM, VASP, TRABD, TBC1D19, LRPPRC, NUP85, LARP1, TMCO1, ECT2,
INTS12, PIAS2, MBTD1, HYCC2, PAIP2B, PARM1, FAM216A, SNAP47, FNDC3B, BMS1, HBP1, GPATCH2, PPIP5K2, SRPK1, CSTF1, ABHD16A, TRAF7, PTMA, MARS1, GALC, MED23, POLD3, SPATA24, COX6C, OSTC,
DPH1, U2SURP, FNTA, ZBTB5, DDX19A, UBOX5, ITGB3BP, AAMDC, BIRC3, ATP5MC3, BZW2, NAA38, ARK2N, IPO4, TCP11L2, CCNYL1, DLST, SNRPB2, GPD2, HEATR5A, COPS5, SNX9, RHOQ, MCM3, FRS2,
HIF1A, RESF1, MCM3AP, AMBRA1, MRPL3, TMEM184C, RFX3, ALG3, TPRKB, HNRNPA1L2, PTPN22, EIF4EBP3, TAOK3, PHF23, AKR1B1, TAF9, SELL, TRIM5, ALG10B, ZBTB40, AIMP1, WDR43, CD44, USE1, TATDN3,
MGRN1, TTC21A, CCNT1, RASA3, VPS13D, PTDSS2, ATG4C, USP30, MRPL24, MAIP1, SLC9A1, PTDSS1, PSENEN, PTCH1, LGTN, TTC14, CIITA, RNF187, LENG8, TSN, SLX4IP, TMEM68, AKAP8L, TM2D1, PHF5A,
DNAJC28, WDPCP, SF3A3, BORCS5, CLASP1, HYPK, FRA10AC1, EFCAB11, ACBD4, OGFOD1, BRF2, MAF1, STOML2, TNPO2, CLNS1A, CNNM4, TJP3, LRRC8A, MIS18A, COPS7B, POLDIP3, MTF2, CTLA4, FAM107B, LATS2,
ZDHHC6, PRPF40A, KAT6B, INTS1, COQ4, MYCBP2, ATG12, TAGLN2, PTPRC, PPP6R1, PGAP1, SENP1, CENPP, TMEM101, SLX9, ZNF747, MRPL39, NR4A3, SNRPC, EMG1, SDAD1, PEX39, CBLL1, INO80, SELENOW,
GID4, CD320, ITM2B, MTMR9, HYAL2, C9orf72, EWSR1, IL16, FUZ, KCTD5, NVL, IFIT3, RPN2, FGFBP3, NSL1, MGME1, PMVK, DDX54, RTTN, SAR1B, DOCK8, C12orf57, POMT1, TMA16, ELMOD3,
PCNP, NDUFB6, DCAF10, ZNF875, NDUFAF5, USP36, LAX1, RPP14, TAF15, DHX8, CMTM3, CACTIN, ZBTB7B, PFN1, WDFY1, KIF2A, ZNF701, NDUFA9, PPP6C, RBBP6, BLCAP, MIS18BP1, MRPS30, IQCH, ADAM15,
SPTLC1, ZNHIT3, LMAN2, MLLT6, PEX13, GCOM1, EEF1A1, ST3GAL5, ALKBH5, NEDD9, NUP43, PIN4, C2orf15, ALDH18A1, WDR45, RPL18, ZC3H12D, KIAA0753, H2AX, PHB2, TMTC3, SMARCA2, SUPT4H1, TBC1D32, ADAM10,
TMEM260, RAB39B, CCNH, UBE2B, SSBP1, GCDH, MTERF3, SYT7, ATL2, GTF3C2, SUPV3L1, SRPK2, HMGB2, TYW5, INTS5, SLC35E2B, LYRM4, AMPH, FOXA3, TDP2, RPS4Y1, POLR2L, MRTFA, MAK, NDUFA5,
POLR1G, PRAF2, EED, SLC12A7, HJV, FRAT1, FANCM, PPP3R1, AAGAB, SMAD3, DENND4A, TRPC4AP, DACT3, ZNF569, RNF123, NUP107, ALKBH3, CHP1, GABPA, AP4B1, MADD, MRPS15, RARS1, ZBTB45, ARL6IP1,
BZW1, BCL6, RRP15, RSF1, CUL2, PIK3IP1, ZW10, RPL26, UBE2F, TMEM134, PLEKHH3, RAB19, MRPS23, ANKH, TRAT1, DHX38, RNFT2, RTEL1, AURKA, DDX47, GET3, NUP205, USP1, GALM, METTL15,
PIGL, ENY2, CWF19L1, LAS1L, TMEM167A, WWOX, ELMO1, THUMPD1, PPP1R37, PTER, DNAJC24, THEM4, SLC25A3, NR1H3, POC1B, SMG7, YIPF1, DCP2, SYNGAP1, TUBA4A, RWDD1, ZBTB11, MAPK14, DDX28, AHR,
RHOT1, SRGN, CADPS, NR6A1, H4C2, C18ORF21, AP3B1, MBD5, DXO, TIMM22, ECHDC1, GNE, LRFN3, TBP, TRIM23, CDK5RAP3, SACM1L, DDX39A, DNAJC2, MKS1, DNMT1, IMMP2L, C11orf68, KLF6, STRIP1,
CTDSP1, CARD8, SNRNP27, ICOS, MRPL19, MRPL1, DHX33, AKT1S1, PTCD3, ETV3, DNAJC14, USP39, MREG, SP100, POLG, TRDMT1, LRRC1, XKRX, ATG16L2, SRI, KANSL3, PCYOX1L, RNF114, TRAPPC6A, RPTOR,
PNO1, MRPL40, DUSP11, PNPLA6, POLR1B, EFCAB14, RUVBL1, POFUT3, DPP3, RFFL, ETS1, COMMD1, TMEM245, PRCC, PCNX3, ZNF644, PIGM, CBY1, EXOC2, KCNA2, ENPP1, TDP1, BOD1L1, TXNDC17, ATP2B4,
FITM2, DCTN1, COPB1, CSNK2A1, YJU2, ALDH4A1, VPS33B, DYNLRB1, NOP10, ITGB1BP1, PHF11, KPNA6, TRMT13, SBDS, ATAD2, MLST8, TERF1, TMEM205, TXNDC9, MDH1, MTBP, GEMIN5, APRT, TNFRSF1A, RAF1,
SGMS1, DNAAF19, HMGN4, WDR35, PSIP1, INTS10, ZNF596, GLO1, USP12, ZFYVE26, C9orf43, FCSK, REEP3, POLE3, ZNF687, SEC13, NUCKS1, COG8, RIOK2, CNBP, SUCLG1, GMFB, POLR1A, NECAP1, CSTF2T,
STX18, RPL38, EIF1, DHX16, YIPF2, RPIA, ATG101, CAPS2, SP2, ANXA1, DCTN6, AXL, PXK, FRG1, ARID1A, EXD1, EIF2B4, HMGXB4, CHRM5, UCHL3, DUSP10, TRAPPC13, LRSAM1, DPP9, IFT56,
KDM8, DRG2, SDHAF3, RAD54L, CWC22, RSPH14, AIM2, NUP58, MUC3A, ARMH3, ATAD5, PDE7A, PFKM, P3H4, TAF5L, PEX11B, SUPT7L, TADA1, IFT52, SKIC3, PRKCI, TPP2, MAGOHB, ETFBKMT, ZFPM1,
PFDN4, DHX40, MCM4, BCL2, CCDC25, MDM2, COX7A2L, ETV6, FGF9, TMEM123, RAB5IF, DTWD1, CARF, SLC10A7, SCAMP1, MIA3, WDR83OS, PIKFYVE, ATP13A1, RPS15A, EIF5B, CCDC9, LNPEP, NEK7, SLC39A11,
COPS4, SLC35B1, RFC3, TEFM, PCMTD2, CYP20A1, ZNF770, RSRC1, MYL12A, C21orf91, ARHGAP1, DUS2, RBM28, CNOT1, SUB1, EGR2, HEXIM2, ABTB2, HNRNPUL1, ZNF646, RBM15B, NUMA1, PRR11, STK35, TXNL4B,
POLR2A, TMEM25, SCN8A, CDON, MRPL11, UBXN1, FASTKD2, MRPS31, TLR6, INO80C, NOSIP, VPS33A, WDR81, COXFA4L3, POR, DDX59, CASKIN2, RPL32, CLN3, CES2, MRPS18C, MRPL21, HK3, BORCS7, TSEN54,
AGFG2, FOSL2, HERC5, OGA, ARHGAP11A, PEX5, KLHL20, RPS14, S1PR1, PEMT, RSRP1, SNX18, DUSP23, CAMLG, ITPKB, IQCE, XCL1, KDM3A, FARS2, NUDT21, XAB2, NSUN4, BACH2, TMEM219, PEX12,
AP4E1, NKAPD1, ASB3, UBA6, ABCB9, DSTYK, TARS2, SETD4, TRNAU1AP, GOSR1, UROS, NOL8, APOLD1, EIF1AD, CIAO2B, EIF2S3, NEU1, KCNAB2, TEDC1, ESF1, PRKRIP1, FKBP10, ZFAND3, PLK1, C2CD5,
MTRF1, CHURC1, BUD13, POLL, TMEM71, ORC4, CKAP5, UFM1, SPHK2, MBTPS2, ARHGAP15, PAXBP1, RNASEK, PRKCE, C20orf96, FCMR, ACBD6, COMMD6, NOL12, CHAF1B, UTP3, CNOT10, TMEM243, INPP5D, YIPF4,
POLR3G, BORA, DNM2, MCOLN1, SF3B6, PPP3CB, RBL1, ZNF613, PDCD5, POLR2E, MEF2B, FBXL9P, UFSP2, ZNF575, H4C3, MITD1, CCDC142, ADPRM, TBL1XR1, SUFU, SLC2A3, RPL3, FAM43A, GTF2H4, RFWD3,
CPSF4, RMND1, ZNF174, METTL9, NIF3L1, PELI1, TRAF4, NIP7, TTC5, NUP54, CENPU, CWC27, ZNF165, TARDBP, AP3S1, WNT2B, IFT20, ANKRD12, CASP8, DCAF11, MAD2L2, EARS2, ZMIZ1, GOLGA4, SERPINH1,
ZKSCAN4, ZNF692, ANO8, DDX41, FAM227B, ZBTB41, ARID3A, NCAPG, DBP, TMF1, EIF2B3, ATPAF2, NINJ2, GLI1, NBAS, C19orf25, DNAJC25-GNG10, MTO1, NDUFC2, PIK3R3, MKRN2, STRADA, PGD, GNB2, KLHL18,
FOXP1, RPL12, MFSD12, ELK3, C19orf48P, PIH1D2, TRIM44, ACTR3, RFXANK, CUX1, ERCC5, NME7, OASL, SNRPB, CROCC, SYMPK, CAMKMT, DAD1, KCTD20, RPS20, PALD1, BICRAL, TSNAX, PAFAH1B3, ANKRD13A,
SRFBP1, PALB2, DOHH, UMODL1, PRRT3, TRMT1, CD53, BLOC1S3, ARL6IP5, MTA2, HLA-F, GADD45B, DBF4B, KLF2, JAK1, ARSK, MRS2, CCDC121, ARL6IP6, PARK7, ATG9A, EEF1D, KIF15, SLC25A51, AIDA,
TBCC, SASS6, KIAA0586, HDAC8, ZDHHC2, DPCD, CCR7, NRIP1, NKAP, ADPRS, ZC3H7B, CLPB, DLEC1, FKBPL, TARBP2, GARS1, ZDHHC8, AFF1, KLF3, CDK1, PKNOX1, BLZF1, GIMAP1, GALK2, TRUB2,
KRR1, EIF3B, KGD4, PRKAR1A, KBTBD6, TMEM115, PRDM4, THAP11, SFXN5, BNIP1, TM9SF2, LRRC41, ARHGAP11B, OLIG3, ACAP3, FARSB, EFCAB7, IGHMBP2, ILF3, H3-3B, HDAC2, SIDT2, NUDT5, NOP16, RAB2B,
AHRR, MEI1, NXT2, PCBP1, RRM1, TSC22D4, MRPL48, TCHP, HIF1AN, TACC3, CEP63, SRRM1, KNTC1, DAXX, LGALS8, NDUFS7, ATF7, CCDC59, PRKDC, HARBI1, TRAF3IP3, SNRPD3, PCSK5, PIP4K2B, FBLN5,
ASXL1, SYTL1, SRP54, SUSD6, COX14, ASB7, CGRRF1, CNOT6, ZBTB26, MTIF3, UTP18, C19orf53, GBA1, ARHGAP25, ZNF416, POLR1D, TMEM128, SFR1, ZSCAN32, NUDCD1, MGST3, PRMT1, MRPS11, TMEM208, RITA1,
PMS2P3, IFNG, TSLIG3B, TTC32, PAFAH2, SNX5, BTLA, ECE2, CPSF2, TTC31, PYM1, RUSF1, SUMF1, CD28, ZFP1, OPA1, PRDM2, TBL1X, TMEM94, MRPL46, PEX14, HEATR1, MDH1B, ARID5B, CDKN2C,
DHX29, PUS10, PPP2R5B, ZNF579, PCBP2, DNAJC16, CEP85L, MED22, TMEM91, RAP1A, NFYC, AXDND1, UTP25, WDR37, NME1-NME2, ACOT13, TLR8, ARL2BP, SHARPIN, ZNF562, CDK16, TSR2, STAM, GGTA1P, KDSR,
VPS8, TMED2, ACADSB, CDK12, EIPR1, BEND5, SRP19, KIF14, ULK4, ATP5PF, RPL34, ABLIM1, POLR1C, ADA2, RGS10, PNN, MNAT1, PPP1R9B, WDR11, TIMM29, TIGD5, ZBTB4, PAG1, DCDC1, PWWP2A,
TRAPPC9, LARP7, LRIG1, ANGPTL6, RRAS2, PTEN, MRPL28, TMEM41A, NUF2, AIFM1, NUFIP2, PAK1IP1, CENPE, TSHZ1, HECTD3, SLC39A3, RGS13, ZNF461, FDXACB1, POLQ, LNX2, GATAD2B, TBC1D14, LY9, ASCC2,
QRICH1, ANKRD11, FCHSD2, MPLKIP, IL32, PEX16, QSOX1, JAK3, ANAPC13, TOP2B, AMN1, ATPSCKMT, EXOC5, NRP1, PDE6D, DRAP1, PSMF1, CEP57, PHRF1, COXFA4, SREK1IP1, TYW3, ATP8A1, KBTBD4, NDUFS3,
PLEKHB2, DNAJB12, TIMM9, GOT1, NFKBIZ, PITPNB, ALG2, LSG1, LAMTOR5, TADA3, TUT7, LSP1, E2F4, PSMD3, LTA4H, TMED1, RBM22, GALE, SKA2, PCCB, N4BP3, NR4A2, HNRNPA3, RTCB, AQR,
ANKMY2, FAM53C, STARD10, SART3, CMAHP, RHOH, CDK17, GORASP2, ATOSB, CCT5, SLFN12L, HEMK1, CEP44, OAS2, STPG4, RPL37, NDUFS4, GIMAP5, DCAF16, EXT1, AMOT, CCT8, TPK1, LONP2, RAD17,
MRPL2, UFD1, TMX4, CUTA, FEM1B, SLC35D4, NHLRC2, ZRANB2, PNPO, STAT4, SMARCAD1, NAB1, PSMC3, DCLRE1A, RAB33B, IFTAP, COQ5, AFG2A, SNRPE, ATF6, GTF3C5, FLCN, DCTPP1, TRIP4, H4C8,
LTC4S, MZT1, TUT1, RPL7A, DPP8, POLR2B, METTL21A, KYAT1, UBFD1, COPS2, TARS1, CA11, LACTB, TEX2, CSTPP1, CDK7, CUEDC2, C10orf88, ARL5B, FASTKD5, RPL24, ZNF573, GUCD1, PTPRK, CABLES2,
ZNF408, COG3, CMSS1, RPS2, HSPBAP1, CCDC77, PER2, SLC25A23, NTNG2, IVNS1ABP, WDR31, RANBP9, LAMTOR2, STK24, ANAPC5, MRPL16, ROCK1P1, BAG6, RPRD2, PPP1R11, USP3, UBP1, TLK1, WDR36, NPHP4,
NDC1, LCP2, CD96, KIF9, GBP5, WDR5, XXYLT1, CRYZ, FIZ1, REXO4, NHLRC3, MBLAC2, POLE, SATB1, CDIPT, UQCRH, CNEP1R1, ALG10, NOCT, TAF6, PRPF18, ZNF101, KAT14, COX16, CMC2,
MNT, RAP2B, NR1H2, HJURP, NSMAF, OTUB2, CPSF3, PUSL1, IL7R, HELQ, PES1, TRIB2, STEEP1, PRDM1, TBC1D1, IAH1, KHDC4, OGFOD2, FAM76B, GRB14, MAP3K7, RPL21, POC1A, METTL25, MCEE,
UQCRC2, CPPED1, PDE8A, TOX4, TMEM129, UQCC6, PROSER1, TAF3, YBEY, CCDC12, ALG14, ELF1, CLPTM1, PLCE1, ARFGAP2, PRCP, TRIB1, TTLL3, SF3B4, ACTL6A, RPLP0, USP15, CRADD, ZNF700, CITED2,
FAM3C, MBNL1, PDXDC1, PYHIN1, TXNIP, LINS1, ZPBP2, CDYL, IRF4, NR2E3, TNFRSF14, KLC4, GFM2, RAD9B, RANGAP1, PRDM10, C3orf38, FUS, TIMM17B, COLGALT1, HDAC5, MRPL17, CENPN, ICA1, IER2,
PEX3, TMEM50B, ECH1, KIAA1143, YIPF3, PTK2B, AGO3, FKBP14, OXR1, SUGCT, FKBP3, RO60, WASF2, UBE2I, UPRT, TSFM, OSGEPL1, ARPIN, SCNM1, THYN1, STIP1, SH2D1A, ZNF426, UBE2H, RBL2,
GRB2, AP2S1, EPS15, NDST2, HOOK1, MOB3C, ZBTB1, HASPIN, IKZF5, JMJD4, GINS3, CD164, ATR, MED18, NECTIN3, RBM27, TRIM35, CEP120, BCL9, RPS7, UCHL5, FAM13A, IFT46, NUDT6, GSTCD,
EXOSC8, SYVN1, ATG13, GIN1, ST6GAL1, S100PBP, SAMD3, USP44, DCPH1, SECISBP2L, CHMP7, PREPL, GPN3, BANP, NR3C2, IMP3, HROB, PRRG4, TACO1, FAN1, MFAP3L, TRAPPC6B, PNPT1, NKIRAS1, MXI1,
DMAP1, TPRA1, IL2RA, FBXO33, TNFRSF10B, SNX17, BSCL2, CCRL2, RBAK, VPS13C, NDUFB1, C6orf52, TMEM69, RSRC2, VPS54, GTF3C3, IARS2, ADAT2, MRPS12, IFT80, DERL1, YY1AP1, RPL29, PIGG, RBSN,
PSMD9, CYB5D1, SEC61B, LIMS1, RBMS2, BCCIP, RPS19, AFG2B, MAST4, AURKAIP1, PSMA1, NDUFAF1, RBBP5, ADAR, SMC3, PLEKHA8, PRUNE1, SAMSN1, IRF2, TBCK, ACAD8, RHBDD3, DYNC2I1, BMF, SCO1,
ZNF581, ZNF383, MGAT5, EFTUD2, ZNF668, PTCD1, TBC1D17, CCAR2, FOS, URB2, CDC123, MIEF2, LMAN2L, WASHC2A, ARMC1, IRGQ, PSD4, SMARCD2, HAUS8, IMPA1, HSPA13, DAP3, ARID1B, ITPRIP, ELP2,
TCP10L, RPL22, PCDH9, GCLC, TSPAN4, SNHG32, VIRMA, WIPF1, ECI2, MTREX, MKKS, RNF121, PSMC2, NOLC1, H4C4, EMC9, IRAG2, KDM4C, ANKZF1, NFE2L1, UST, XRCC4, SGCE, ERLEC1, LSM5,
PSMC1, SMYD5, TMEM140, DMAC2, SPATA17, ABCB10, LSM6, NSA2, POT1, DCTN5, SYPL1, DHPS, CDC45, BPNT1, SURF6, SC5D, PUM3, CDKAL1, SLC39A6, UBA1, SLC3A2, CNGA1, VPS29, TNPO1, CD200R1,
MST1, HUS1, EXOSC5, TNPO3, WDR83, SCP2, ATAD3A, ATG2A, CNOT2, PQBP1, ZNF524, CDKN1B, UBB, DCLRE1B, RTKN2, CENPM, PPOX, LYSMD1, PDK2, CORT, DEGS1, UBC, WDR24, MTOR, STAT2,
CAPRIN1, UROD, FOXN3, RETSAT, NLRP1, AKAP13, CNP, JARID2, CD69, ACO2, TMEM248, MLEC, H4C1, MDC1, VPS72, ICE1, NDUFB3, FLYWCH1, RMND5A, TMEM170B, DPAGT1, SPRING1, ATP6V1E2, PTBP3, INTS4,
FBXO8, HDGF, RNPS1, LRRC47, ZNF576, EIF3F, HSP90AB1, RPL15, SMG8, GTF2B, SNRPA1, FMC1, LRATD2, CASP8AP2, CNPY4, CCPG1, SSBP2, GPR171, STX16, PLCG1, BLOC1S6, CAPNS1, SNX16

Gene list: FOXP3
forkhead box P3. The protein encoded by this gene is a member of the forkhead/winged-helix family of transcriptional regulators. Defects in this gene are the cause of immunodeficiency polyendocrinopathy, enteropathy, X-linked syndrome (IPEX), also known as X-linked autoimmunity-immunodeficiency syndrome. Alternatively spliced transcript variants encoding different isoforms have been identified. [provided by RefSeq, Jul 2008] (NCBI Entrez Gene Database, 50943)
Link: http://www.ncbi.nlm.nih.gov/gene/50943
